Gene set: venous endothelial cell
Species: Homo sapiens
Database: Harmonizome dataset TISSUES Text-mining Tissue Protein Expression Evidence Scores
Set type: tissue
Association: protein-tissue associations from automated text-mining of biomedical literature
Measurement: association by text-mining

Genes (111):
- EPHB4 (EPH receptor B4)
- EFNB2 (ephrin B2)
- PROX1 (prospero homeobox 1)
- NR2F2 (nuclear receptor subfamily 2 group F member 2)
- ICAM1 (intercellular adhesion molecule 1)
- PRR16 (proline rich 16)
- VCAM1 (vascular cell adhesion molecule 1)
- NOS3 (nitric oxide synthase 3)
- SELE (selectin E)
- HEY2 (hes related family bHLH transcription factor with YRPW motif 2)
- DLL4 (delta like canonical Notch ligand 4)
- PALD1 (phosphatase domain containing paladin 1)
- E2F7 (E2F transcription factor 7)
- FOXC2 (forkhead box C2)
- UBE2D3 (ubiquitin conjugating enzyme E2 D3)
- NOSTRIN (nitric oxide synthase trafficking)
- SOX18 (SRY-box transcription factor 18)
- NOSIP (nitric oxide synthase interacting protein)
- F3 (coagulation factor III, tissue factor)
- E2F8 (E2F transcription factor 8)
- FIS1 (fission, mitochondrial 1)
- CCBE1 (collagen and calcium binding EGF domains 1)
- HEY1 (hes related family bHLH transcription factor with YRPW motif 1)
- VWF (von Willebrand factor)
- VEGFC (vascular endothelial growth factor C)
- PLG (plasminogen)
- TNF (tumor necrosis factor)
- OLR1 (oxidized low density lipoprotein receptor 1)
- VEGFA (vascular endothelial growth factor A)
- FHOD1 (formin homology 2 domain containing 1)
- NECTIN1 (nectin cell adhesion molecule 1)
- FN1 (fibronectin 1)
- AKT1 (AKT serine/threonine kinase 1)
- LYVE1 (lymphatic vessel endothelial hyaluronan receptor 1)
- KDR (kinase insert domain receptor)
- YIPF2 (Yip1 domain family member 2)
- NOTCH1 (notch receptor 1)
- STX2 (syntaxin 2)
- NRP2 (neuropilin 2)
- PYM1 (PYM1 exon junction complex associated factor)
- MNX1 (motor neuron and pancreas homeobox 1)
- STX1A (syntaxin 1A)
- DNM1 (dynamin 1)
- F8 (coagulation factor VIII)
- PDCD10 (programmed cell death 10)
- HBA1 (hemoglobin subunit alpha 1)
- PDPN (podoplanin)
- ANTXR2 (ANTXR cell adhesion molecule 2)
- HBA2 (hemoglobin subunit alpha 2)
- PLEC (plectin)
- KCNG1 (potassium voltage-gated channel modifier subfamily G member 1)
- CDH5 (cadherin 5)
- PLAT (plasminogen activator, tissue type)
- ANGPTL6 (angiopoietin like 6)
- FGF2 (fibroblast growth factor 2)
- EMILIN1 (elastin microfibril interfacer 1)
- KRIT1 (KRIT1 ankyrin repeat containing)
- UBE2D2 (ubiquitin conjugating enzyme E2 D2)
- CARD16 (caspase recruitment domain family member 16)
- ITGAL (integrin subunit alpha L)
- FLT4 (fms related receptor tyrosine kinase 4)
- ESAM (endothelial cell adhesion molecule)
- SELP (selectin P)
- NOTCH4 (notch receptor 4)
- THBS1 (thrombospondin 1)
- DDAH2 (DDAH family member 2, ADMA-independent)
- CLEC1B (C-type lectin domain family 1 member B)
- SDC3 (syndecan 3)
- NOX5 (NADPH oxidase 5)
- CASP3 (caspase 3)
- SCARB1 (scavenger receptor class B member 1)
- ANTXR1 (ANTXR cell adhesion molecule 1)
- MEOX2 (mesenchyme homeobox 2)
- HSPD1 (heat shock protein family D (Hsp60) member 1)
- EPHB1 (EPH receptor B1)
- MAPK14 (mitogen-activated protein kinase 14)
- PTGES (prostaglandin E synthase)
- PIGF (phosphatidylinositol glycan anchor biosynthesis class F)
- COX5A (cytochrome c oxidase subunit 5A)
- DDAH1 (dimethylarginine dimethylaminohydrolase 1)
- ARHGAP35 (Rho GTPase activating protein 35)
- BHMT (betaine--homocysteine S-methyltransferase)
- FOXC1 (forkhead box C1)
- NOX4 (NADPH oxidase 4)
- PTGIR (prostaglandin I2 receptor)
- ST8SIA2 (ST8 alpha-N-acetyl-neuraminide alpha-2,8-sialyltransferase 2)
- HSPA1B (heat shock protein family A (Hsp70) member 1B)
- IMPDH1 (inosine monophosphate dehydrogenase 1)
- NRP1 (neuropilin 1)
- EPHB2 (EPH receptor B2)
- HSPB1 (heat shock protein family B (small) member 1)
- SDC2 (syndecan 2)
- MCAM (melanoma cell adhesion molecule)
- ANXA2 (annexin A2)
- DNM1L (dynamin 1L)
- KNG1 (kininogen 1)
- EPHB3 (EPH receptor B3)
- THBS2 (thrombospondin 2)
- SOD2 (superoxide dismutase 2)
- ACVRL1 (activin A receptor like type 1)
- IL1B (interleukin 1 beta)
- CD163 (CD163 molecule)
- TERF1 (telomeric repeat binding factor 1)
- F11R (F11 receptor)
- KCNN3 (potassium calcium-activated channel subfamily N member 3)
- GUCY2C (guanylate cyclase 2C)
- NPR1 (natriuretic peptide receptor 1)
- NOG (noggin)
- HIF1A (hypoxia inducible factor 1 subunit alpha)
- ANXA5 (annexin A5)
- ANGPT1 (angiopoietin 1)
